GO term: transcription factor TFIIH core complex
Species: Homo sapiens
Database: Gene Ontology annotations
Description: The 7 subunit core of TFIIH that is a part of either the general transcription factor holo-TFIIH or the nucleotide-excision repair factor 3 complex. In S. cerevisiae/humans the complex is composed of: Ssl2/XPB, Tfb1/p62, Tfb2/p52, Ssl1/p44, Tfb4/p34, Tfb5/p8 and Rad3/XPD.
Identifier: GO:0000439
Synonyms: core TFIIH complex; SSL2-core TFIIH complex
Parent terms: is a RNA polymerase II transcription regulator complex
Child terms with annotated genes: core TFIIH complex portion of holo TFIIH complex (4)
Aspect: cellular component
Evidence codes: IBA biological aspect of ancestor; IDA direct assay; IEA electronic annotation

Genes annotated directly (11):
- ERCC3 (ERCC excision repair 3, TFIIH core complex helicase subunit): part of, IDA PMID:8692841; IDA PMID:8692842
- GTF2H3 (general transcription factor IIH subunit 3): part of, IEA; IBA
- ERCC2 (ERCC excision repair 2, TFIIH core complex helicase subunit): part of, IDA PMID:8692841; IDA PMID:8692842; IEA
- CDK7 (cyclin dependent kinase 7): part of, IDA PMID:8692841
- GTF2H4 (general transcription factor IIH subunit 4): part of, IEA; IBA
- GTF2H2 (general transcription factor IIH subunit 2): part of, IDA PMID:11445587; IEA
- GTF2H5 (general transcription factor IIH subunit 5): part of, IEA; IBA
- CCNH (cyclin H): part of, IDA PMID:8692841; IDA PMID:8692842
- MNAT1 (MNAT1 component of CDK activating kinase): part of, IDA PMID:8692841
- GTF2H1 (general transcription factor IIH subunit 1): part of, IDA PMID:8692841; IEA; IBA
- GTF2H2C (GTF2H2 family member C): part of, IEA
